titin-telethonin complex
Canis lupus familiaris, Gene Ontology annotations

A protein complex formed between the N-terminus of the giant sarcomeric filament protein titin and the Z-disk ligand, telethonin. The complex is part of the Z-disk of the skeletal and cardiac sarcomere. Telethonin binding to titin might be essential for the initial assembly, stabilization and functional integrity of the titin filament, and hence important for muscle contraction relaxation in mature myofibrils.

Identifier: GO:1990733
Parent terms: is a protein-containing complex; part of Z disc
Aspect: cellular component
Evidence codes: IEA electronic annotation

Genes annotated directly (1):
- TTN (titin): part of, IEA
